Organism: Dictyostelium discoideum
Source: Gene Ontology annotations
Aspect: biological process
Evidence codes: IGI genetic interaction; IMP mutant phenotype

Genes annotated directly (9):
- DDB_G0273199 (hypothetical protein): acts upstream of or within, IMP PMID:21300429
- sglA (S1P lyase): involved in, IMP PMID:15190000
- adprt1A (NAD+ ADP-ribosyltransferase): acts upstream of or within, IGI with adprt2 PMID:27587838
- DDB_G0273729 (hypothetical protein): acts upstream of or within, IMP PMID:21300429
- DDB_G0293866 (hypothetical protein): acts upstream of or within, IMP PMID:27587838
- H3b (histone H3): acts upstream of or within, IGI with adprt2 PMID:27587838
- mkpA (MAP kinase phosphatase): acts upstream of or within, IMP PMID:21300429
- dnapkcs (DNA-dependent protein kinase subunit): acts upstream of or within, IGI with adprt2 PMID:27587838
- erkB (ERK subfamily protein kinase): acts upstream of or within, IMP PMID:21300429

GO term: response to cisplatin
Any process that results in a change in state or activity of a cell or an organism (in terms of movement, secretion, enzyme production, gene expression, etc.) as a result of a cisplatin stimulus.
Identifier: GO:0072718
Parent terms: is a response to chemical
